Organism: Homo sapiens
Source: Enrichr library Cancer Cell Line Encyclopedia
Set type: genes highly expressed in a cancer cell line relative to other lines
Resource: https://portals.broadinstitute.org/ccle/home

Genes (194):
NCKAP5, CLEC3B, PDCD1LG2, PDE3A, SBSPON, SLC66A1LP, ARHGAP20, PODN, MYCT1, LOC100505633, STX12, PRRT1, SYNPO2, CRLF1, A2M, MEDAG, PRELP, PKD2, LUZP2, PRRX1, CACNB4, PALM, SLC8A1, RGS7BP, TMEM130,
RPTN, ELN, LRRC32, HSPB7, INKA2, ERCC6, RGS4, FOXS1, PTGIS, FABP4, SLC12A4, ISLR, TMEM119, C1orf198, NPR2, STAT1, ABCA8, LOC100505491, ENG, TRPC4, ADAM12, OPN4, EGFLAM, VASN, RHOJ,
SLC12A6, IGFBP5, GGT5, EN1, PRKG1, RBMS3, HSPB2, CTAGE1, ANKRD30B, PPP1R14A, ACVRL1, GREM1, SLIT3, ACAN, MXRA8, FGF1, THSD7B, AQP1, THBS2, CRHBP, ADGRF5, FBLN2, B3GALT2, SULF1, LMOD1,
MYOZ2, HAPLN1, SOD3, LOC100506343, CD248, AEBP1, KCNS2, FOXC2, LOC100506929, ASPN, ITGBL1, ACTG2, SLCO1C1, SCUBE3, C11orf87, MGAM, DCN, NRXN3, COBLL1, TNS1, FBLN5, EDNRA, KCNK2, F2RL2, ITGA7,
ADH1B, HHIP, SLC24A3, LOC152742, ARSB, FOXE1, LYVE1, PGBD3, HSPB6, FGF5, KCTD16, ABCA9, MEOX2, OSR1, KRTAP1-5, EHD3, ZBTB47, PEAK1, MFGE8, XK, ECRG4, BST1, CCIN, FABP3, NFASC,
CCDC81, LOC100507254, RGS7, TBX18, TEK, TMEM204, DOK5, MEX3B, PLAC9, CEMIP, STK32B, MMP19, COL5A3, CTIF, BMPER, ABI3BP, SGIP1, OLFML1, IRAG1, INMT, TLR4, ITGA8, KCNE4, SERPINA9, SCN9A,
LRRC2, EBF2, NLRP10, RNF180, CALHM5, ATOSB, PDGFRB, MN1, EMILIN2, CCDC190, MRGPRF, LRP1, ECM2, ADGRL4, ATP13A3, OPCML, COL6A2, BGN, CXCL12, EDIL3, CARMN, PDGFRA, PDE1C, ANO4, PLPPR4,
CNN1, FZD4, LOC100507165, LIMS2, MYOCD, NGF, LOC729420, ADAMTS2, COX7A1, WNT2, LOC100506725, ANKRD1, FMOD, CCDC3, OLFM2, CMKLR2, LOC100507632, CACNA2D1, PEAR1

Gene set: HS274T BREAST
